# Wnt signaling pathway

Organism: Homo sapiens
Source: Enrichr library BioPlanet 2019
Set type: genes taking part in a curated pathway
Resource: https://tripod.nih.gov/bioplanet/

Genes (231):
FZD8, APC2, FZD1, CUL1, SOX13, WNT7B, CSNK2A1, PRKCH, ARRB1, WNT4, PPP2R1B, TP53, NFATC2, RARA, AKT2, SOX8, DVL1, MAPK8, DAAM2, PPP2R5D, WNT2B, KREMEN2, RAC1, SOX12, CTBP1,
TCF7L1, WNT6, PPP3R1, TBL1X, CAMK2G, GSK3A, VANGL1, BTRC, PPP3CA, FZD9, DKK1, AXIN2, TSC1, PSEN1, TLE3, TLE4, NFAT5, SOX17, WNT5A, CHP1, PPP3CB, PRKACG, MAPK9, SFRP1, LEF1,
HNF1A, PROC, PLCB4, PRKCI, TAB1, NKD2, PRKACB, WNT10A, SFRP5, NFATC3, APC, SKP1P2, EP300, SOX30, TSHZ1, WNT16, PPP3R2, PRICKLE1, WNT5B, GPC5, CSNK1G1, SOX7, DACT3, SOX10, SMAD3,
CCND3, CREBBP, PPP2R5A, FZD7, CSNK1A1L, GJA1, FBXW11, SOX3, SOX4, PRICKLE2, CAMK2D, INHBA, SOX11, LRP6, JUN, ROCK2, RPSA, NFATC1, PIN1, RYK, PI4K2A, CSNK2B, FZD2, TSHZ3, F2R,
WNT8A, MARK2, WNT9A, HDAC9, FZD6, BCL9, DKK4, SMARCA4, WNT3, CBY3, PPP2CA, WNT9B, FZD4, SOX21, PPP2R2B, WNT1, WNT2, FRAT2, PRKACA, PPP2R5E, TBP, SMAD2, TCF7, DVL2, WNT3A,
AKT3, RAC2, WNT8B, PLCB3, WIF1, RBX1, PRKCB, FZD3, DACT2, WNT10B, PLCB1, TLE2, KREMEN1, CAMK2A, CTNNB1, HNF4A, SIAH1, PRKX, PLAU, CBY1, SENP2, CSNK1G3, PORCN, LDLR, CSNK1D,
PRKCD, AKT1, PPP2R1A, FRAT1, AXIN1, CHD8, PAFAH1B1, WNT11, CER1, VANGL2, PYGO1, CSNK2A2, PRKCZ, PRKD1, ROCK1, PRKCG, PRKCQ, NFATC4, CACYBP, WNT7A, CCND1, SUFU, PYGO2, FBXW2, PPP2R5C,
DACT1, SOX15, DVL3, GSK3B, SOX18, DKK3, CTNNBIP1, MAP3K7, RHOA, SOX6, SOX9, DAAM1, CAMK2B, CSNK1G2, MDFI, TBL1XR1, PRKCE, MMP7, SOX5, CSNK1A1, CHP2, RUVBL1, PPARD, TEK, SKP1,
SFRP2, SOX2, PLCB2, ANKRD6, TSHZ2, SOX14, SMAD4, PPP2R5B, PRKCA, DKK2, FOSL1, NKD1, FZD10, CXXC4, PPP3CC, TLE1, TBL1Y, TCF7L2, LRP5, SFRP4, RAC3, FZD5, HDAC1, CCND2, NLK,
MYC, CSNK1E, PPP2CB, GPI, CTBP2, MAPK10
